Organism: Caenorhabditis elegans
Source: WormEnrichr library InterPro Domains 2019
Set type: genes whose proteins contain a domain or belong to a family

Genes (28):
cgh-1, chd-3, dcr-1, ddx-15, ddx-35, glh-1, glh-2, glh-3, glh-4, hel-1, him-6, inf-1, isw-1, laf-1, let-418, mog-1, mog-4, mog-5, mtr-4, polq-1, rde-12, rha-1, rha-2, smrc-1, snrp-200,
ssl-1, wrn-1, xnp-1

Gene list: Helicase superfamily 1/2, ATP-binding domain
